abnormally semi-viable whole organism
Xenopus laevis, Xenbase phenotype annotations

Abnormal(ly) semi-viable of whole organism (Temporary definition).

Identifier: XPO:0115509

Genes whose perturbation gives this phenotype (1):
- mab21l3.S (mab-21-like 3 S homeolog): morpholino injection PMID:22609272
